HIF-prolyl hydroxylase 1 (HPH-1)
Therapeutic Target Database, successful target

Gene: EGLN2
Synonyms: Prolyl hydroxylase domain-containing protein 1; PHD1; Hypoxia-inducible factor prolyl hydroxylase 1; HPH-3; HIF-PH1; HIF-PH; Estrogen-induced tag6; Estrogen-induced tag 6; Egl nine homolog 2; EIT6; EIT-6
Class: Paired donor oxygen oxidoreductase
EC number: EC 1.14.11.29
Function: Hydroxylates a specific proline found in each of the oxygen-dependent degradation (ODD) domains (N-terminal, NODD, and C-terminal, CODD) of HIF1A. Also hydroxylates HIF2A. Has a preference for the CODD site for both HIF1A and HIF2A. Hydroxylated HIFs are then targeted for proteasomal degradation via the von Hippel-Lindau ubiquitination complex. Under hypoxic conditions, the hydroxylation reaction is attenuated allowing HIFs to escape degradation resulting in their translocation to the nucleus, heterodimerization with HIF1B, and increased expression of hypoxy-inducible genes. EGLN2 is involved in regulating hypoxia tolerance and apoptosis in cardiac and skeletal muscle. Also regulates susceptibility to normoxic oxidative neuronal death. Links oxygen sensing to cell cycle and primary cilia formation by hydroxylating the critical centrosome component CEP192 which promotes its ubiquitination and subsequent proteasomal degradation. Hydroxylates IKBKB, mediating NF-kappaB activation in hypoxic conditions. Target proteins are preferentially recognized via a LXXLAP motif. Cellular oxygen sensor that catalyzes, under normoxic conditions, the post-translational formation of 4-hydroxyproline in hypoxia-inducible factor (HIF) alpha proteins.

Drugs by highest clinical status
Approved: Daprodustat (inhibitor)
Phase 3: FG-4592 (inhibitor)
Phase 2: BAY-85-3934 (inhibitor)
Investigative: Pyridine-2,4-dicarboxylic acid (inhibitor); 2-(carboxymethylamino)-2-oxoacetic acid (inhibitor)
